Organism: Homo sapiens
Source: MSigDB C2, Enrichment Map gene sets

Genes (5):
CHEK2, ATR, PLK3, CHEK1, ATM

Pathway: BIOCARTA_PLK3_PATHWAY
